# ZNF184 (zinc finger protein 184)

Organism: Homo sapiens
Source: DoRothEA, low-confidence levels D and E
Confidence scale: A (highest, curated) to E (lowest, predicted from motifs or co-expression)

Confidence E, positive mode of regulation (275):
AASDH, ACBD5, ADNP, AFTPH, AGGF1, ALG6, ANKRD46, ANP32A, APOBEC3F, ARFIP1, ARL6, ARL6IP6, ASF1A, ATF1, ATF7IP, ATG4C, ATG5, ATP2C1, BAG4, BCL10, BICRAL, BIRC2, BLOC1S5, BMI1, BPNT1,
BTBD1, BTBD8, BUB3, C21orf91, C3orf38, C9orf85, CAPRIN1, CASP6, CBX1, CCDC121, CCDC77, CCDC90B, CDC40, CDK13, CDKN2A, CDKN2AIP, CEP135, CEP162, CEP78, CETN3, CFAP20, CHMP5, CHTOP, CLNS1A, CNEP1R1,
CNOT10, CNOT7, COG6, COMMD8, CPOX, CRLF3, CSNK1G1, CTCF, CUZD1, CWF19L2, DCAF12, DCAF17, DCK, DCLRE1C, DLEU1, DNAAF2, DNAJA1, DNAJC9, DPY30, DTWD2, DUSP11, EED, ERCC6, ERLIN1, ESCO1,
EXOSC3, FAM117B, FAM217B, FAM220A, FANCF, FANCG, FANCL, FBXO33, FBXO34, FBXO48, FBXO5, FIGNL1, FKBP3, FPGT, GATC, GDAP2, GDPD1, GGCX, GIMAP2, GLCCI1, GOLPH3L, GPBP1, GPBP1L1, GTF2E1, HERPUD2,
HYLS1, IFIH1, IFT74, INIP, INTS6, INTS9, JRKL, KBTBD6, KBTBD7, KLHL28, KLHL7, KLHL9, KRCC1, LCORL, LEPROTL1, LIN9, LRIF1, LRP11, LRRC8D, LSM6, MAT2B, MBLAC2, MED17, METTL4, MIS12,
MITD1, MORC3, MOSPD2, MPLKIP, MRFAP1L1, MRPL50, MRPS31, MSL2, MTBP, MTERF1, MYNN, NARS2, NEK1, NFE2L2, NFXL1, NKRF, NUP35, NUP42, NVL, PAPOLA, PAPOLG, PCGF1, PCNX4, PDIK1L, PDP1,
PEX13, PGBD2, PHF14, PHF6, PIK3CB, PLEKHF2, PMS1, PNRC2, POFUT3, POLB, PRMT9, PWWP2A, RAB14, RABIF, RALA, RASGRP1, RBBP5, RBL1, RBM18, RBM48, RCBTB2, RCHY1, RESF1, RNF2, RPE,
RPP38, SASS6, SEC22A, SIKE1, SKP2, SLC30A5, SLC35B3, SLC5A3, SMAD2, SMARCAD1, SMARCAL1, SMC6, SNAPC3, SP3, SPAST, SPATS2, SPIN1, STAMBPL1, SUPT20H, SWT1, TAF1A, TAF5, TASOR, TBPL1, TEFM,
TGDS, THAP5, THAP9, THNSL1, TMEM170A, TMEM184C, TMEM68, TMPO, TOPORS, TRAF2, TRIM59, TRIP11, TRIP4, TRMT13, TRMT1L, TRUB1, TTC5, TTC9C, TTI2, TUBGCP4, UBTD2, UMAD1, USP1, USP28, UXS1,
VCF1, VPS35, WASHC3, WDR89, XPO7, YPEL5, ZBED8L, ZBTB11, ZBTB14, ZBTB33, ZBTB35, ZCCHC7, ZFP1, ZFP62, ZFP90, ZHX1, ZKSCAN5, ZNF138, ZNF14, ZNF146, ZNF180, ZNF222, ZNF227, ZNF250, ZNF253,
ZNF260, ZNF28, ZNF322, ZNF420, ZNF443, ZNF485, ZNF561, ZNF563, ZNF570, ZNF571, ZNF616, ZNF623, ZNF624, ZNF627, ZNF678, ZNF680, ZNF786, ZNF799, ZNF816, ZNF823, ZNF830, ZNF92, ZSCAN26, ZW10, ZZZ3
